Compounds and their targets, DGIdb
Organism: Homo sapiens

AURAPTENE: HSD17B10 (DTC)
STEARIC ACID: HSD17B10 (DTC)
SALICYLAMIDE: HSD17B10 (DTC)
NSC-125910: HSD17B10 (DTC)
FR-122047: HSD17B10 (DTC)
TRIFLUSAL: HSD17B10 (DTC)
CICHORIC ACID: HSD17B10 (DTC)
PHTHALAZINONE: HSD17B10 (DTC)
HYMECROMONE METHYL ETHER: HSD17B10 (DTC)
METHYL ANTHRANILATE: HSD17B10 (DTC)
CID 3241312: HSD17B10 (DTC)
8-(P-SULFOPHENYL)THIOPHYLLINE: HSD17B10 (DTC)
4-METHYLESCULETIN: HSD17B10 (DTC)
CLADRIN: HSD17B10 (DTC)
N-METHYLANTHRANILIC ACID: HSD17B10 (DTC)
O,O'-DIMETHYLCAFFEIC ACID: HSD17B10 (DTC)
ETHYL ANTHRANILATE: HSD17B10 (DTC)
PINOSYLVIN METHYL ETHER: HSD17B10 (DTC)
GNF-PF-2267: HSD17B10 (DTC)
MMV006937: HSD17B10 (DTC)
SPHONDIN: HSD17B10 (DTC)
EVOXINE: HSD17B10 (DTC)
KHRINONE E: HSD17B10 (DTC)
ANTHRANILIC ACID: HSD17B10 (DTC)
HARMALOL HYDROCHLORIDE: HSD17B10 (DTC)
FRAXIDIN METHYL ETHER: HSD17B10 (DTC)
PYRENE: HSD17B10 (DTC)
HERNIARIN: HSD17B10 (DTC)
5-METHOXYFLAVANONE: HSD17B10 (DTC)
ALRESTATIN: HSD17B10 (DTC)
7,4'-DIHYDROXYFLAVONE: HSD17B10 (DTC)
HYDROXYTOLUIC ACID: HSD17B10 (DTC)
BUTYL 2-AMINOBENZOATE: HSD17B10 (DTC)
GNF-PF-1878: HSD17B10 (DTC)
DIHYDRO-OBLIQUIN: HSD17B10 (DTC)
ACETANILIDE: HSD17B10 (DTC)
NAPHTHYLAMINE: HSD17B10 (DTC)
NAPHTHALEN-1-YLAMINE: HSD17B10 (DTC); AHR (DTC)
NSC-47924: HSD17B10 (DTC); ALDH1A1 (DTC); CYP1A2 (DTC)
NSC-37031: HSD17B10 (DTC); ALOX15 (DTC)
